# Band keratopathy

Organism: Homo sapiens
Source: Human Phenotype Ontology gene annotations

An abnormality of the cornea characterized by the deposition of calcium in a band across the central cornea, leading to decreased vision, foreign body sensation, and ocular irritation.

Genes with this phenotype in their diseases (14):
- ANKRD55 (ankyrin repeat domain 55): Oligoarticular juvenile idiopathic arthritis (ORPHA:85410, occasional)
- JAG1 (jagged canonical Notch ligand 1): Alagille syndrome due to a JAG1 point mutation (OMIM:118450)
- SLC4A4 (solute carrier family 4 member 4): autosomal recessive proximal renal tubular acidosis (OMIM:604278, 3/3)
- NOD2 (nucleotide binding oligomerization domain containing 2): Blau syndrome (OMIM:186580)
- IL2RB (interleukin 2 receptor subunit beta): Oligoarticular juvenile idiopathic arthritis (ORPHA:85410, occasional)
- OVOL2 (ovo like zinc finger 2): posterior polymorphous corneal dystrophy 1 (OMIM:122000)
- GNAS (GNAS complex locus): Pseudohypoparathyroidism type 1A (ORPHA:79443, occasional)
- CD247 (CD247 molecule): Oligoarticular juvenile idiopathic arthritis (ORPHA:85410, occasional)
- STAT4 (signal transducer and activator of transcription 4): Oligoarticular juvenile idiopathic arthritis (ORPHA:85410, occasional)
- PTPN22 (protein tyrosine phosphatase non-receptor type 22): Oligoarticular juvenile idiopathic arthritis (ORPHA:85410, occasional)
- IL2RA (interleukin 2 receptor subunit alpha): Oligoarticular juvenile idiopathic arthritis (ORPHA:85410, occasional)
- VSX1 (visual system homeobox 1): craniofacial anomalies and anterior segment dysgenesis syndrome (OMIM:614195, 1/3)
- COL18A1 (collagen type XVIII alpha 1 chain): Knobloch syndrome 1 (OMIM:267750, 2/5)
- PTPN2 (protein tyrosine phosphatase non-receptor type 2): Oligoarticular juvenile idiopathic arthritis (ORPHA:85410, occasional)

Identifier: HP:0000585
Synonyms: Calcific band keratopathy
Parent terms: is a Central opacification of the cornea
